# oxygen carrier activity

Organism: Gallus gallus
Source: Gene Ontology annotations
Aspect: molecular function
Evidence codes: IBA biological aspect of ancestor; IEA electronic annotation; ISS sequence or structural similarity

Binding to oxygen and delivering it to an acceptor molecule or a specific location.

Genes annotated directly (1):
- MB (myoglobin): enables, ISS; IBA; IEA

Genes annotated directly: enables, IBA (7):
- HBE1 (hemoglobin subunit epsilon 1)
- HBAD (hemoglobin alpha, subunit D)
- HBE (hemoglobin subunit epsilon)
- HBA1 (hemoglobin subunit alpha 1)
- HBB
- HBZ (hemoglobin subunit zeta)
- HBBR (hemoglobin beta, subunit rho)

Identifier: GO:0005344
Parent terms: is a molecular carrier activity
